Organism: Drosophila melanogaster
Source: Alliance of Genome Resources disease annotations
Evidence codes: IEA electronic annotation

Associated genes (1):
- Sh (Shaker): implicated via orthology, IEA based on KCNA2 (Hsa)

Disease: developmental and epileptic encephalopathy 32
A developmental and epileptic encephalopathy characterized by seizure onset between 5 and 17 months of age resulting in residual neurologic deficits; in some patients seizures may remit or respond to drug treatment, and that has material basis in heterozygous mutation in the KCNA2 gene on chromosome 1p13.
Identifier: DOID:0080416
Synonyms: DEE32; early infantile epileptic encephalopathy 32; EIEE32; KCNA2-related condition; KCNA2-related disorder
Parent terms: is a early infantile epileptic encephalopathy; is a autosomal dominant disease; is a developmental and epileptic encephalopathy
